# Natural killer cell, Lymph node, Hodgkin Lymphoma

Organism: Homo sapiens
Source: CellMarker 2.0
Tissue: Lymph node
Condition: Hodgkin Lymphoma

Marker genes (4):
- GNLY (granulysin): experiment (PMID 31857391)
- GZMA (granzyme A): experiment (PMID 31857391)
- GZMK (granzyme K): experiment (PMID 31857391)
- NCAM1 (neural cell adhesion molecule 1): experiment (PMID 31857391)

Cell Ontology: CL:0000623
Papers: Single-Cell Transcriptome Analysis Reveals Disease-Defining T-cell Subsets in the Tumor Microenvironment of Classic Hodgkin Lymphoma. Cancer discovery 2019 (PMID 31857391)
